inorganic cation import across plasma membrane
Danio rerio, Gene Ontology annotations

The directed movement of inorganic cations from outside of a cell, across the plasma membrane and into the cytosol.

Identifier: GO:0098659
Synonyms: inorganic cation import into cell
Parent terms: is a inorganic ion import across plasma membrane
Child terms with annotated genes: zinc ion import across plasma membrane (6); calcium ion import across plasma membrane (5); sodium ion import across plasma membrane (1); potassium ion import across plasma membrane (20)
Aspect: biological process
Evidence codes: IBA biological aspect of ancestor

Genes annotated directly (1):
- nalf2 (NALCN channel auxiliary factor 2): involved in, IBA

Further genes annotated to more specific terms (32):
- kcnj3b (potassium inwardly rectifying channel subfamily J member 3b)
- kcnj16a (potassium inwardly rectifying channel subfamily J member 16a)
- ca2 (carbonic anhydrase 2)
- kcnj12a (potassium inwardly rectifying channel subfamily J member 12a)
- slc39a1 (solute carrier family 39 member 1)
- slc39a6 (solute carrier family 39 member 6)
- slc39a5 (solute carrier family 39 member 5)
- kcnj1a.3 (potassium inwardly rectifying channel subfamily J member 1a, tandem duplicate 3)
- kcnj15 (potassium inwardly rectifying channel subfamily J member 15)
- kcnj1a.4 (potassium inwardly rectifying channel subfamily J member 1a, tandem duplicate 4)
- atp1b2a (ATPase Na+/K+ transporting subunit beta 2a)
- kcnj1a.2 (potassium inwardly rectifying channel subfamily J member 1a, tandem duplicate 2)
- kcnj1a.6 (potassium inwardly rectifying channel subfamily J member 1a, tandem duplicate 6)
- kcnj10b (potassium inwardly rectifying channel subfamily J member 10b)
- trpv6 (transient receptor potential cation channel, subfamily V, member 6)
- kcnj19a (potassium inwardly rectifying channel subfamily J member 19a)
- kcnj10a (potassium inwardly rectifying channel subfamily J member 10a)
- slc39a14 (solute carrier family 39 member 14)
- kcnj5 (potassium inwardly rectifying channel subfamily J member 5)
- kcnh3 (potassium voltage-gated channel subfamily H member 3)
- slc39a8 (solute carrier family 39 member 8)
- atp1a3a (ATPase Na+/K+ transporting subunit alpha 3a)
- kcnj9 (potassium inwardly rectifying channel subfamily J member 9)
- kcnj1a.1 (potassium inwardly rectifying channel subfamily J member 1a, tandem duplicate 1)
- kcnj12b (potassium inwardly rectifying channel subfamily J member 12b)
- slc39a10 (solute carrier family 39 member 10)
- cacna1da (calcium voltage-gated channel subunit alpha1 Da)
- kcnj19b (potassium inwardly rectifying channel subfamily J member 19b)
- cacna1hb (calcium voltage-gated channel subunit alpha1 Hb)
- kcnk9 (potassium two pore domain channel subfamily K member 9)
- cacna1fb (calcium voltage-gated channel subunit alpha1 Fb)
- trpv4 (transient receptor potential cation channel, subfamily V, member 4)
